# GTEx Vagina 20-29 vs 50-59

Organism: Homo sapiens
Source: Enrichr library GTEx Aging Signatures 2021
Set type: genes differentially expressed between older and younger samples
Resource: https://gtexportal.org/

Up-regulated or higher (250):
ABCC6P2, ACTC1, ACTG2, ACTL6B, ADAMTS4, ADCYAP1R1, ADGRG4, ADH4, AICDA, ANKRD20A2P, AQP4-AS1, BCAN, BCAP31P1, BIRC7, BMPR1AP1, BMPR1B, BNIP3P30, BRD7P5, BRS3, BSN-DT, BTNL2, C10orf71, C14orf39, C16orf89, C3,
C4A, C7, CA3, CACNG1, CACNG7, CALCA, CAPN6, CCDC27, CCNB2P1, CDH10, CDK5R2, CEACAM20, CEACAM22P, CEACAMP1, CENPUP2, CHGA, CHRDL2, CHRM2, CLDN6, CNTFR-AS1, CNTN2, COMP, CPNE5, CPNE6, CRB1,
CYP21A1P, DCD, DDC, DEPTOR-AS1, DNAH10, DUSP26, EMX2, EMX2OS, EXOC3L4, EYA4, FABP7, FAM133A, FGF5, FOXG1, FOXL2NB, FRMD6-AS2, GABRA1, GABRA6, GABRG2, GGTLC4P, GLYATL2, GOLGA8T, GP5, GSTT3P, GUCY2F,
HCN4, HNF4G, HORMAD1, HPD, HPR, HSPA12A-AS1, HTR2C, HTR3C, IGFN1, IL25, INSRR, JCHAIN, JSRP1, KARS1P2, KCNA1, KCNA4, KCNIP4-IT1, KCNMB2, KHDRBS2, KIAA1755, KRT4, KRT6A, KRT6C, LCE1B, LCE2B,
LCN10, LHFPL7, LHX9, LINC00595, LINC00632, LINC00917, LINC01229, LINC01345, LINC01391, LINC01563, LINC01634, LINC01656, LINC01736, LINC01914, LINC01987, LINC02060, LINC02356, LINC02802, LIPJ, LOC100129066, LOC100506688, LOC100533848, LOC101928731, LOC102724594, LOC105374114,
LOC105374171, LOC105375166, LOC105378318, LOC392787, LRRC3B, LRRC63, LRRTM3, MAGEA8, MAGEC3, MFAP5, MMP10, MORN5, MRGPRE, MRGPRX3, MROH5, MRPL23-AS1, MT1A, MTND1P23, MUC4, MYF6, MYH2, MYH8, MYL2, NAP1L6P, NELL1,
NKX3-2, NMBR, NOL4, NPAS4, NPIPB15, NSG2, OLFM4, OR2A14, OR51B5, OR52B6, OR52P1, OR7E101P, OR7E102P, OR7E155P, OR7E99P, P2RX2, PAX3, PCDH10, PCDH10-DT, PCDHA11, PCP4, PGPEP1L, PHEX-AS1, PLA2G2A, PLCE1-AS1,
PLPPR3, POPDC3, POU3F3, POU3F4, PPFIA2-AS1, PTCHD4, PTPRVP, PURPL, RANBP3-DT, RBM46, RBMXL3, RHAG, RIIAD1, RN7SL744P, RN7SL771P, RNU6-388P, RPE65, RPL35AP29, RPL36AP54, RPL6P13, RPL9P27, RPS2P48, RSPO2, SCGN, SCN2A,
SERPINA3, SERPINA5, SERPINB3, SERTM1, SEZ6, SFRP5, SIK1, SLAMF9, SLC30A8, SLC35D3, SLC36A2, SLC5A11, SLITRK3, SLITRK5, SMIM45, SMPX, SMR3B, SOCS2-AS1, SP7, SPMIP5, SPP1, ST8SIA3, STAC2, SUPT20HL1, SUPT20HL2,
SVOP, TAGLN3, TARID, TBC1D3P5, TCEAL5, TCEAL6, TCF23, TKTL1, TMEFF2, TMEM200C, TMEM272, TRIM54, TRPV5, TSHR, TSSC2, TTLL2, TUB-AS1, TUNAR, VIT, VN1R85P, WT1, XIRP2, ZIC2, ZMAT4, ZNF385B

Down-regulated or lower (250):
ABCA13, ACOXL, ACSM6, ADAM12, ADAMTS20, APCS, APELA, ARHGAP40, ARHGEF4-AS1, ARL14, ASPG, ATF3, ATP6V0A4, B3GNT3, B3GNT6, B4GALNT2, BMS1P9, BPIFC, C12orf56, C1orf116, C2CD4D, C5orf46, CACNA1D, CARD18, CBLN1,
CBLN4, CCL20, CCL22, CCN1, CD177, CD1B, CD1E, CD300LD-AS1, CHAC1, CIDEA, CLDN17, CLEC18A, CLLU1, CNGA3, COL9A1, COXFA4L3, CRCT1, CRISP3, CRYM, CXCL10, CXCL11, CXCL8, CXCL9, CXCR3, CYP4F22,
CYP4F35P, DACH2, DACT2, DBX2, DCDC2, DEFA3, DEFB4A, DHRS2, DHRS9, DKK1, DKK4, DRC1, DSG2-AS1, DYNAP, DYNLT4, EGR3, EREG, FAM167A, FAM25A, FAM41C, FGA, FGB, FLJ33534, FNDC10, FOS,
FOSB, FOXQ1, FUT5, GACAT2, GALR2, GAPDHP62, GATA3-AS1, GDA, GOLT1A, GSDMA, GUCA2B, GUCY1B2, GYS2, HAL, HEPHL1, HES5, HMGCS2, HOXB13, HRK, HSPB3, IL12A-AS1, IL1A, IL1B, IL36A, IL36G,
IL36RN, KBTBD8, KCNQ5, KCNS1, KIR2DL4, KLHDC7A, KLK4, KLK5, KLK6, KLK7, KLK9, KPNA7, KRT18P28, KRT7, KRT7-AS, KRT75, KRT78, KRT8P38, LCE3A, LCE3D, LCE3E, LGALS7, LHFPL3-AS2, LINC00479, LINC00707,
LINC00867, LINC01204, LINC01559, LINC01564, LINC01886, LINC02072, LINC02301, LINC02303, LINC02323, LINC02487, LINC02518, LINC02621, LINC02894, LIPK, LIPM, LIPN, LOC100422687, LOC101929427, LOC107986453, LOC388282, LOC728485, LRRC43, LRRC77P, LYPD1, MC5R,
MEP1A, MESP1, MMP7, MROH2A, MT1G, MT1H, MTND1P36, MUC13, NALF1, NEFH, NETO2, NHERF4, NKX6-2, NLRP2, NLRP7, NOS1, NOTUM, NR4A1AS, OR5P3, OTOP3, OVOL1-AS1, PADI3, PGLYRP2, PHGR1, PKHD1,
PLA2G4D, PLGLB2, PLPPR1, PNLIPRP3, PRL, PROK1, PRSS3, PSCA, PSG4, PTGS2, RABGAP1L-DT, RGS20, RHOT1P1, RHOXF1, RIPPLY3, RN7SKP160, RNASE7, RNF17, RNF223, RPL6P4, RPL9P20, RPS10P1, RPS6P17, RPTN, S100A7,
S100A7A, S100P, SACK1D, SCGB2A1, SCGB3A2, SELE, SHH, SHISA2, SIGLEC15, SLC26A3, SLC26A9, SLC30A2, SLC7A11, SLC7A5, SLC9A2, SLCO4C1, SNX25P1, SPACA4, SPINK6, SPINK7, SPRR2A, SPRR2B, SPRR2D, SPRR2E, SPRR2F,
TBC1D3E, TDO2, TGM3, TMC1, TMEM18-DT, TMEM238L, TMPRSS2, TNFSF11, TRH, TRIB1, TTC9-DT, TTR, U2AF1, UBE2R2-AS1, UCA1, UGT2B7, UPK1B, WFDC12, WFDC21P, WNT10A, WNT7A, ZC3H12A, ZG16, ZNF488, ZP1
